# JLK 6

Organism: Homo sapiens
Source: Probes & Drugs

Targets (9):
- APH1B (aph-1B gamma-secretase subunit): cellular pActivity 4.52
- PSEN2 (presenilin 2): cellular pActivity 4.52
- PSEN1 (presenilin 1): cellular pActivity 4.52
- APH1A (aph-1A gamma-secretase subunit): cellular pActivity 4.52
- GLPG: inhibitor; covalent
- NCSTN (nicastrin): cellular pActivity 4.52
- RORC (RAR related orphan receptor C): biochemical pActivity 4.97
- PSENEN (presenilin enhancer, gamma-secretase subunit): cellular pActivity 4.52
- CELA1 (chymotrypsin like elastase 1): inhibitor; covalent
